GO0021983 pituitary gland development
Rattus norvegicus, miEAA, miRWalk GO mature

microRNAs (1):
rno-miR-31a-5p
